# PMC4063835-epi-9-760-s04.xls-MI Vs S-SYMBOL MITF

Organism: Homo sapiens
Source: Enrichr library Rummagene transcription factors
Set type: gene sets mined from supplementary tables of open-access papers
Resource: https://rummagene.com/

Genes (37):
PPP1R1B, CIDEA, ZSCAN12, CPT1C, GRIK3, MEGF11, HAAO, SLC24A3, GPER1, CLDN11, TNFRSF11B, TRPA1, ADHFE1, AOX1, AJAP1, MT1X, NEFM, SLC22A3, GPX3, ABO, TET2, TAMALIN, SULT4A1, BTG4, NR2E1,
HPDL, MT2A, SYNDIG1, PRKAR1B, FOXE3, LRIG1, CRHR2, GSTM2, SLC6A20, RASSF1, CFAP100, COL7A1

Study: PMC4063835
